# voltage-gated potassium channel activity involved in SA node cell action potential repolarization

Organism: Mus musculus
Source: Gene Ontology annotations
Aspect: molecular function
Evidence codes: IEA electronic annotation; ISO sequence orthology

Enables the transmembrane transfer of a potassium ion by a voltage-gated channel through the plasma membrane of an SA node cell contributing to the repolarization phase of an action potential. A voltage-gated channel is a channel whose open state is dependent on the voltage across the membrane in which it is embedded.

Genes annotated directly (1):
- Kcna5 (potassium voltage-gated channel, shaker-related subfamily, member 5): enables, IEA; ISO

Identifier: GO:0086090
Synonyms: voltage-gated potassium channel activity involved in SAN cell action potential; voltage-gated potassium channel activity involved in sinoatrial node cell action potential
Parent terms: is a voltage-gated potassium channel activity involved in cardiac muscle cell action potential repolarization
